GO term: H3 histone acetyltransferase complex
Species: Saccharomyces cerevisiae S288C
Database: Gene Ontology annotations
Description: A multisubunit complex that catalyzes the acetylation of histone H3.
Identifier: GO:0070775
Synonyms: H3 HAT complex
Parent terms: is a histone acetyltransferase complex
Child terms with annotated genes: NuA3 histone acetyltransferase complex (6); Hpa2 acetyltransferase complex (1)
Aspect: cellular component
Evidence codes: IDA direct assay; IEA electronic annotation; IPI physical interaction

Genes annotated directly (4):
- ASF1 (nucleosome assembly factor ASF1): part of, IDA PMID:31387991
- RTT109 (H3 histone acetyltransferase RTT109): part of, IDA PMID:20560668; IPI PMID:21256037; IPI with VPS75 PMID:21256037; IDA PMID:31194870; 1 more
- SAS3 (histone acetyltransferase): part of, IEA
- VPS75 (Vps75p): part of, IDA PMID:20560668; IPI PMID:21256037; IPI with RTT109 PMID:21256037; IDA PMID:31194870; 1 more

Further genes annotated to more specific terms (6):
- EAF6 (Eaf6p)
- HPA2 (histone acetyltransferase)
- NTO1 (Nto1p)
- PDP3 (Pdp3p)
- TAF14 (TATA-binding protein-associated factor TAF14)
- YNG1 (Yng1p)
